Organism: Sus scrofa
Source: Gene Ontology annotations
Aspect: biological process
Evidence codes: IBA biological aspect of ancestor; IEA electronic annotation

Genes annotated directly (4):
- ABCE1 (ATP binding cassette subfamily E member 1): involved in, IBA; IEA
- GSPT1 (G1 to S phase transition 1): involved in, IBA; IEA
- GSPT2 (G1 to S phase transition 2): involved in, IBA; IEA
- HEMK1 (HemK methyltransferase family member 1): involved in, IBA

Genes annotated directly: involved in, IEA (5):
ETF1, MRPL58, MTRF1, MTRF1L, MTRFR

Further genes annotated to more specific terms (1):
- MRRF (mitochondrial ribosome recycling factor)

GO term: translational termination
The process resulting in the release of a polypeptide chain from the ribosome, usually in response to a termination codon (UAA, UAG, or UGA in the universal genetic code).
Identifier: GO:0006415
Synonyms: translation termination; translational complex disassembly
Parent terms: is a protein-containing complex disassembly; part of translation
Child terms with annotated genes: cytoplasmic translational termination (1); mitochondrial translational termination (4)
